# ZNF496 (zinc finger protein 496)

Organism: Homo sapiens
Source: ChEA3 tissue library, muscle
Content: genes co-expressed with the factor in samples of this tissue

Co-expressed genes (300):
KDM2B, DAB2IP, DNMT3A, BAG6, KDM3B, ST3GAL2, PHF2, PLEKHG3, ZNF516, HDAC5, PATZ1, MED12, UBE2O, NEURL1B, DENND1A, KIF26A, NXN, ZNF687, PALD1, GPRC5C, FOXK1, BRD1, AMER1, CAMSAP1, CASKIN2,
ARHGEF11, CNTFR, RALGDS, AXIN2, MVB12B, AHDC1, MAML1, CREBBP, RPAP1, INTS1, STK40, ZNF74, KMT2D, ZNF592, NELFA, RABL6, GREB1, EHMT1, MADD, USP19, GSE1, ZNF423, ZNF532, FGD5, GOLGA2P7,
CBFA2T2, MCM3AP, ARID1A, RERE, KDM4B, GALNT8, BCL9, ZNF71, CASZ1, SUN1, NUMA1, RNF44, CECR2, DUSP16, TLN2, EFNA1, GIGYF1, SEMA6A, ZSCAN2, CHD7, CCDC85C, HCFC1, TMEM94, SOX13, THRA,
OXER1, RGL2, WNK2, HDAC6, GARRE1, FBN3, KMT2B, GTF2IRD1, BAHCC1, MYO18A, WDR59, ATG2A, ZC3H4, PACS2, SCARF1, RCSD1, PRR12, FAM53B, RCOR2, FIGNL2, ADCY1, SPEG, TPPP, ZNF142, CLUH,
NOTCH1, CRB2, OBSCN, RHOBTB2, MLLT6, PCIF1, RANBP10, BCL7A, HERC2, JUP, ZNF517, ZNF710, PBX2, BRF1, KSR1, TSHZ1, PELP1, STYXL2, MTMR3, ELFN1, MAU2, SOX7, WNT11, SETDB1, RDH13,
DNAJB2, IGDCC3, BAIAP3, KIAA1671, N4BP3, SPTB, WASH6P, SH3BP2, FOXJ2, JMJD7-PLA2G4B, DUSP8, PRX, REPIN1, PKD1P6, IQSEC1, CROCCP2, DENND4B, STK11, STAT5B, POLRMT, GTF3C1, RREB1, MTOR, ASPSCR1, AXIN1,
MYLIP, DIP2C, DCHS1, ATXN1L, NFRKB, PRRC2B, TSC2, ADD1, ALPK3, DUSP7, TMEM201, RNF144A, TMEM164, PPP1R26, SNRNP200, WDR86, PIK3C2B, FLII, ZNF740, CDC34, MPST, KDM2A, CERS1, AMDHD1, SMTNL2,
CAND2, KLC4, RBSN, CLEC16A, TRAPPC9, UNC13D, JPH2, SRF, MDFI, MED25, PIM3, EFNA2, IRS1, BNIP3P9, CTB-50L17.10, CRKL, FAM193A, C16orf96, EP300, REXO1, PDZD4, ZBTB42, AFAP1L2, RPTOR, RASL10B,
IL2RB, SETBP1, MS4A4E, UBOX5, SCRIB, TRIM65, SHC2, PHF12, RILPL1, TMEM120B, ARK2C, ZNF318, RXRA, PDGFB, ZSCAN25, LIN28A, CELF1, GTPBP1, HIC2, KAT8, MAVS, MAFB, ARVCF, MGAT3, SRCAP,
SNX15, JARID2, FBXW4, MYO18B, VARS2, ARHGEF10L, CPAMD8, FAAH, SLC16A5, CROCC, ACVR2B, CERS4, CELSR2, PLEKHM2, CLK3, RHOU, EEF2K, CASTOR2, FBXO10, RYR1, ZFYVE26, CRAMP1, EXD3, TLX1, TMEM88,
IGHMBP2, KDM6B, GOLGA2P10, TBKBP1, RBM38, SBF1, DOT1L, PLEKHH3, KCNN2, KLHDC8B, MAST2, ANGEL1, POLL, COL27A1, SELENOV, SVIL, AKT2, DOCK6, DCAF8, FOXP4, RAI1, FCSK, QARS, MARK4, ZNF672,
WASH2P, DGKZ, UNC5C, GRK2, BRD4, ZHX2, TSPAN18, BACH2, GBF1, KHNYN, PI4KAP2, ZBTB40, JAG2, CRY2, METTL16, PIP4K2B, SBK1, SVIL2P, MAML3, GBA2, URAD, ZBTB34, BRD3, BAZ2A, TNRC6C
